Organism: Mus musculus (genes given as human orthologs)
Source: Harmonizome
observed phenotypes of transgenic mice collected from mouse phenotyping studies

AGT, AGTR1, REN, VEGFA, WT1 (abnormal kidney cortex artery morphology; any structural anomaly of the network of tubes that supplies blood to the renal cortex (Mammalian Phenotype Ontology, MP_0011314))
APOE (decreased systemic vascular resistance; reduction in the normal force opposing blood flow in the peripheral blood vessels (Mammalian Phenotype Ontology, MP_0004879))
MMP14 (enlarged optic nerve; increased size of the second cranial nerve which is responsible for conveying visual information from the retina to the brain; it extends from the retina to the optic chiasma where part of its fibers become the optic tract and cross to the opposite side and pass to the geniculate bodies (Mammalian Phenotype Ontology, MP_0008529))
ADAM19, TGFB2 (thick tricuspid valve; an increase in the ratio of the tricuspid valve wall thickness to the atrioventricular septum thickness (Mammalian Phenotype Ontology, MP_0010629))
NOD2 (increased peyer's patch number; greater number of the protruding lymphoid tissue located on the mucosa of the small intestine that is composed of densely packed B cell follicles (Mammalian Phenotype Ontology, MP_0008132))
G0S2 (decreased omental fat pad weight; less than average weight of the encapsulated adipose tissue associated with the fold of peritoneal tissue that extends from the stomach to the posterior abdominal wall after associating with the transverse colon (Mammalian Phenotype Ontology, MP_0010046))
ATOH7, TFAP2A (absent retinal ganglion layer; absence of the innermost nuclear layer of the retina, which contains neurons that project axons through the optic nerve to the brain (Mammalian Phenotype Ontology, MP_0008510))
SPRY1 (abnormal ureteric bud trunk morphology; any structural anomaly of the ureteric bud cells that elongate to form a rigid structure (stalk) consisting of polarized epithelial cells without branching; the stalks differentiate into the collecting system of the mature kidney, while the tip cells interact with the adjacent cells of the metanephric mesenchyme, inducing their conversion into nephrons (Mammalian Phenotype Ontology, MP_0011761))
GFY (abnormal olfactory epithelium physiology; any functional anomaly in the epithelial cells that line the interior of the nose (Mammalian Phenotype Ontology, MP_0012020))
IRF8, LNX1, LTA, SIAE, SIGLEC10, SPI1 (increased b-1b cell number)
BCL11B, FGFR1, FGFR2, FGFR3, LPAR1, NFIC (long incisors; increased length of the set of long teeth that are the most anterior and prominent in the jaw (Mammalian Phenotype Ontology, MP_0004831))
FST, MTM1, MYOZ1, PPARGC1A, SELENON, SLC4A4 (decreased gastrocnemius weight; reduction in the weight of the two-headed large muscle of the posterior portion of the lower hindleg, the most superficial of the calf muscles (Mammalian Phenotype Ontology, MP_0009422))
ARL3, HES1, PKD1, PKHD1, THBS1 (abnormal extrahepatic bile duct morphology; any structural anomaly of the passages external to the liver for the conveyance of bile (Mammalian Phenotype Ontology, MP_0009498))
CAT (decreased integument system tumor incidence; less than the expected number of tumors originating in the integument system in a given population in a given time period (Mammalian Phenotype Ontology, MP_0012422))
FADS2 (absent theca folliculi; absence of the internal, external or both layers of the sheath of stroma surrounding a secondary ovarian follicle (Mammalian Phenotype Ontology, MP_0009368))
CCR6, MX1, PCSK1 (abnormal peritoneal macrophage morphology; any structural anomaly of a mononuclear phagocyte that develops from bone marrow precursors but is resident in the peritoneum (Mammalian Phenotype Ontology, MP_0008244))
MN1 (palatine bone horizontal plate hypoplasia; underdevelopment, usually due to a deficiency in the number of cells, of the bony plate of the palatine bone that normally fuses with maxillary shelf to form secondary (hard) palate (Mammalian Phenotype Ontology, MP_0009896))
DRD2 (increased lactotroph cell number; greater number of an acidophilic cell of the anterior pituitary that produces prolactin (Mammalian Phenotype Ontology, MP_0008331))
NODAL, SMAD2 (failure of head fold formation; inability to form the crescent-shaped, ventrally located fold of the embryonic disc at the future cephalic end of the developing embryo; the head fold constitutes the first body fold, and initiates brain, foregut and heart development (Mammalian Phenotype Ontology, MP_0012724))
BCLAF1, NKX2-1, PTHLH (abnormal mesenchymal cell differentiation involved in lung development; abnormal or arrest of differentiation of the mesenchymal cell population in the developing lung (Mammalian Phenotype Ontology, MP_0011145))
LHCGR (scrotum hypoplasia; underdevelopment or reduced size, usually due to a reduced number of cells, of the external sac of skin that encloses the testes (Mammalian Phenotype Ontology, MP_0003611))
CYBB, PTGER3 (decreased renal vascular resistance; less than the normal force opposing blood flow in the kidney blood vessels (Mammalian Phenotype Ontology, MP_0005530))
PROX1 (increased pancreatic acinar cell number; increased number of the secretory cells of the exocrine pancreas that produce fluid containing digestive enzymes (Mammalian Phenotype Ontology, MP_0009159))
DSG4, EGFR, HR, L1CAM, MSX2 (long nails; increased length of the nails (Mammalian Phenotype Ontology, MP_0012401))
CYP11A1, CYP11B1, NR3C1 (abnormal zona glomerulosa morphology; any structural anomaly of the narrow subcapsular outer zone of the adrenal cortex where aldosterone is produced (Mammalian Phenotype Ontology, MP_0008293))
MGAT4A, SLC2A1, TXNIP (impaired cellular glucose import; reduced ability of a cell to take in glucose from the environment (Mammalian Phenotype Ontology, MP_0003926))
THRB (increased thyroid gland weight; higher than average weight of the thyroid gland (Mammalian Phenotype Ontology, MP_0020169))
FGF9, GLI3, HSPG2, NBR1, PKDCC (increased diameter of humerus; increased width of the cross-sectional distance that extends from one lateral edge of the humerus, through its center and to the opposite lateral edge (Mammalian Phenotype Ontology, MP_0008160))
MYO7A, SLC26A5, THRB, UCN, USH1G (short cochlear outer hair cells; reduced height of the sensory cells of the organ of Corti which are in synaptic contact with sensory as well as efferent fibers of the auditory nerve (Mammalian Phenotype Ontology, MP_0004466))
AIRE, CCR7, IL12RB2, TRAF3IP2 (parotid gland inflammation)

Collection: MPO Gene-Phenotype Associations
